PD218478
Homo sapiens, Probes & Drugs

Targets (5):
- MAPT (microtubule associated protein tau): biochemical pActivity 5.0
- LMNA (lamin A/C): biochemical pActivity 4.75
- MAOB (monoamine oxidase B): biochemical pActivity 6.15
- MAOA (monoamine oxidase A): biochemical pActivity 4.07
- RORC (RAR related orphan receptor C): biochemical pActivity 4.45
